R-loop processing (GO:0062176)
Homo sapiens, miEAA, GO Annotations indirect mature

microRNAs (200):
hsa-let-7b-5p, hsa-miR-1-3p, hsa-miR-100-5p, hsa-miR-103a-2-5p, hsa-miR-106a-5p, hsa-miR-106b-5p, hsa-miR-1229-3p, hsa-miR-1245b-3p, hsa-miR-1249-5p, hsa-miR-1252-3p, hsa-miR-1252-5p, hsa-miR-1253, hsa-miR-125a-5p, hsa-miR-125b-5p, hsa-miR-1273h-5p, hsa-miR-1321, hsa-miR-142-5p, hsa-miR-1468-3p, hsa-miR-146a-5p, hsa-miR-149-3p, hsa-miR-149-5p, hsa-miR-155-5p, hsa-miR-15a-5p, hsa-miR-16-5p, hsa-miR-17-3p,
hsa-miR-17-5p, hsa-miR-181a-5p, hsa-miR-1827, hsa-miR-186-5p, hsa-miR-192-5p, hsa-miR-193b-3p, hsa-miR-205-5p, hsa-miR-206, hsa-miR-20a-5p, hsa-miR-20b-5p, hsa-miR-21-5p, hsa-miR-211-5p, hsa-miR-215-5p, hsa-miR-222-3p, hsa-miR-24-3p, hsa-miR-25-3p, hsa-miR-2681-5p, hsa-miR-29c-3p, hsa-miR-30a-5p, hsa-miR-30b-3p, hsa-miR-30b-5p, hsa-miR-30c-5p, hsa-miR-30d-5p, hsa-miR-30e-5p, hsa-miR-31-5p,
hsa-miR-3160-3p, hsa-miR-3174, hsa-miR-3175, hsa-miR-3179, hsa-miR-3180-5p, hsa-miR-3185, hsa-miR-3192-5p, hsa-miR-3202, hsa-miR-329-3p, hsa-miR-331-3p, hsa-miR-335-5p, hsa-miR-340-5p, hsa-miR-345-5p, hsa-miR-34a-5p, hsa-miR-3606-3p, hsa-miR-3609, hsa-miR-361-5p, hsa-miR-3612, hsa-miR-362-3p, hsa-miR-3646, hsa-miR-3689a-3p, hsa-miR-3689b-3p, hsa-miR-3689c, hsa-miR-3689d, hsa-miR-374a-5p,
hsa-miR-383-5p, hsa-miR-3908, hsa-miR-3910, hsa-miR-3941, hsa-miR-423-5p, hsa-miR-4256, hsa-miR-4261, hsa-miR-4282, hsa-miR-4311, hsa-miR-4443, hsa-miR-4476, hsa-miR-4487, hsa-miR-4496, hsa-miR-4502, hsa-miR-4510, hsa-miR-4536-5p, hsa-miR-4690-5p, hsa-miR-4706, hsa-miR-4728-5p, hsa-miR-4739, hsa-miR-4749-5p, hsa-miR-4756-5p, hsa-miR-4762-3p, hsa-miR-4772-5p, hsa-miR-4789-3p,
hsa-miR-4796-3p, hsa-miR-4797-3p, hsa-miR-485-5p, hsa-miR-490-3p, hsa-miR-511-5p, hsa-miR-513a-3p, hsa-miR-513c-3p, hsa-miR-519a-3p, hsa-miR-519b-3p, hsa-miR-519c-3p, hsa-miR-519d-3p, hsa-miR-520a-5p, hsa-miR-525-5p, hsa-miR-526b-3p, hsa-miR-526b-5p, hsa-miR-548a-3p, hsa-miR-548ae-3p, hsa-miR-548ah-3p, hsa-miR-548ah-5p, hsa-miR-548aj-3p, hsa-miR-548am-3p, hsa-miR-548an, hsa-miR-548ao-5p, hsa-miR-548aq-3p, hsa-miR-548ar-3p,
hsa-miR-548at-5p, hsa-miR-548ax, hsa-miR-548az-3p, hsa-miR-548c-3p, hsa-miR-548e-3p, hsa-miR-548f-3p, hsa-miR-548j-3p, hsa-miR-548p, hsa-miR-548x-3p, hsa-miR-552-3p, hsa-miR-558, hsa-miR-5590-3p, hsa-miR-561-3p, hsa-miR-5681a, hsa-miR-5692b, hsa-miR-5692c, hsa-miR-580-5p, hsa-miR-603, hsa-miR-6073, hsa-miR-6124, hsa-miR-6127, hsa-miR-6129, hsa-miR-613, hsa-miR-6130, hsa-miR-6133,
hsa-miR-6134, hsa-miR-615-3p, hsa-miR-6499-3p, hsa-miR-650, hsa-miR-6505-5p, hsa-miR-6507-3p, hsa-miR-651-3p, hsa-miR-6512-5p, hsa-miR-652-3p, hsa-miR-6731-3p, hsa-miR-6731-5p, hsa-miR-6740-3p, hsa-miR-6760-5p, hsa-miR-6768-5p, hsa-miR-6770-5p, hsa-miR-6779-5p, hsa-miR-6780a-5p, hsa-miR-6785-5p, hsa-miR-6797-5p, hsa-miR-6799-5p, hsa-miR-6815-3p, hsa-miR-6825-5p, hsa-miR-6826-5p, hsa-miR-6844, hsa-miR-6849-3p,
hsa-miR-6851-5p, hsa-miR-6873-5p, hsa-miR-6876-5p, hsa-miR-6878-5p, hsa-miR-6880-5p, hsa-miR-6883-5p, hsa-miR-6884-5p, hsa-miR-7106-5p, hsa-miR-7111-5p, hsa-miR-744-5p, hsa-miR-766-5p, hsa-miR-7847-3p, hsa-miR-7851-3p, hsa-miR-7977, hsa-miR-802, hsa-miR-8085, hsa-miR-8485, hsa-miR-877-3p, hsa-miR-877-5p, hsa-miR-889-3p, hsa-miR-9-5p, hsa-miR-921, hsa-miR-92a-3p, hsa-miR-93-5p, hsa-miR-95-5p
